Transcription factor: HESX1 (HESX homeobox 1)
Species: Homo sapiens
Database: ChEA3 tissue library, lung
Content: genes co-expressed with the factor in samples of this tissue

Co-expressed genes (300):
SMIM9, AL008723.1, CTD-2014N11.3, LACRT, CXCL11, LIPM, GH1, AC004074.4, GPR31, CXCL10, RP3-393E18.3, BTNL2, IGLV10-67, RP5-874C20.7, RP11-535M15.2, NDUFB4P8, RP11-483E23.3, RPL7AP14, ACTR3BP1, AC006449.1, AC006449.2, MTND1P30, RP11-96K14.1, RAD23BP3, FGFR1OP2P1,
CTB-161J7.2, RP11-177C12.1, RP11-490P13.2, RP1-267D11.1, AC006328.9, RP11-144A16.5, CHCHD4P2, RP11-776A13.2, RP1-249C1.1, RP11-666O2.4, MTCO3P30, RP11-760D2.9, CYCSP20, RP11-223J6.1, OR4K17, USP9YP6, FTH1P14, RP11-336N8.2, UBQLN4, RP11-500G9.1, AC009892.9, APH1A, OR4R1P, RCC2, SPATA25,
VN1R68P, RAC3, RP11-463C8.5, ANKRD22, DNAJC19P4, RP11-366M4.14, VN1R64P, ZNF768, BTF3, IGLV3-24, KHDRBS1, HDGF, RUFY4, MTCO2P1, AC010141.4, RPL31P54, CALHM6, NELFB, RP11-271K11.1, AC007677.2, RP11-360A9.3, RPS7, BAG6, RP13-685P2.7, RP11-565P22.6,
RPL9P29, ZBTB12, PTPA, ACTG1, RPLP0, GPR139, GUCA1B, MRPL22P1, RP11-44K6.5, GANAB, RP4-559A3.7, SMARCD2, REPIN1, EEF1G, FBXO41, TAL2, RP11-458F8.1, MAGEF1, OR51D1, MAGEA3, IDO1, CH17-223I5.1, RP11-757G14.3, GAPDHP22, AL031601.5,
MAGEA2, EEF1A1, TRAF7, RP11-18O11.2, PABPC1, LTAP1, EIF3H, MAGEA6, GS1-388B5.1, PTGER4P2, QARS, LSM14B, CSAG1, RP11-326C3.16, RPL12, RPL7A, TRAJ1, NIPSNAP1, EIF3C, PRPF19, AC126544.4, RAD23B, CSAG4, PYCR1, MOB1AP2,
MAGEA12, TOMM20, EFNB3, CSAG3, DVL1, RP11-133L14.2, AHCY, RHBDL1, DSTNP5, CTD-2197M16.1, TMEM9, TSSK5P, EIF4H, RP11-216L13.21, TNK1, EHBP1L1, RP11-472B18.1, RARG, EHMT2, SLC25A10, SSRP1, HNRNPA1, RP11-12D24.6, STRN4, IRAK1,
DLG3, DUSP5P1, TCF3, MAGEA2B, LMNB1, RPL8, RBBP8NL, RPL29, NAT14, ENTR1, DYNC2I2, RPL24, TAP2, HIRA, RPSAP21, RNF26, AC024937.6, ANP32A, SREBF2, TTC39CP1, URM1, GAR1, PATL1, SCRIB, SPINDOC,
ZNF512B, TRAF4, DSCR8, TTLL12, ADAM15, FBXL19, ERH, CHMP1A, TACC3, CCAR2, PANX3, SHMT2, TMEM86B, TPD52L2, HMGA1, BTBD2, HNRNPL, TMEM129, RPL14, RP5-908D6.1, GNB2, SLC47A1P1, DLST, RXRB, CIB3,
ATF4, EIF3E, PHGDH, OR51A5P, ZNF598, URAHP, FMC1-LUC7L2, RASGEF1C, LCE4A, FCGR1BP, APEX1, ATXN2L, RP11-104D21.1, NACC1, MAZ, ASPNAT, RP11-758H6.1, LGALS2, SAPCD2, METTL13, SMARCB1, NHSL3, CIZ1, RP11-141C7.3, WDR45B,
PCDHA2, YWHAE, UBE2Q1, PATZ1, MTND4P3, MTA1, OR8B12, SART1, AIF1L, RP11-1E11.1, SLC29A2, GPR107, ACTR1B, PACSIN2, AC021106.1, RP11-382D8.3, CXCL9, KLHDC3, LMNB2, TEKT5, HNRNPA3, COASY, CHTF8, KAT2A, PPFIA3,
TMEM123, ATIC, SH3GL1P3, TMEM54, VAV2, CLSTN1, HNRNPD, MEN1, SLC2A4RG, XPO7, CHMP4B, NONO, RP11-29H23.7, RABL6, MSH5-SAPCD1, SMIM45, RP11-74D3.2, EIF3L, RP11-679I18.4, CBS, AC008746.5, CHKB-CPT1B, ACSM1, SERBP1, RP11-61F5.1,
GMEB2, RPS18, CBX2, RP11-409C19.2, RECQL4, HMGN1, ESRRA, CTD-2318O12.1, OR5AK1P, MTHFD2, GIT1, OAS3, CTXN1, U2AF2, ESRP1, B4GALT5, NKX1-2, IMPDH2, SIGLEC27P, AP1M2, PODXL2, COX7B2, RP13-254B10.1, ANKS6, GOLGA2P4
